# GO0070371 erk1 and erk2 cascade

Organism: Rattus norvegicus
Source: miEAA, miRWalk GO mature

microRNAs (1):
- rno-miR-290
